Organism: Sus scrofa
Source: Gene Ontology annotations
Aspect: biological process
Evidence codes: IBA biological aspect of ancestor; IEA electronic annotation

Genes annotated directly (1):
- KIF26A (kinesin family member 26A): involved in, IBA; IEA

Genes annotated directly: involved in, IEA (6):
- PLXNB2 (plexin B2)
- NTNG2 (netrin G2)
- CAMK2A (calcium/calmodulin dependent protein kinase II alpha)
- NSMF
- CTNNA2 (catenin alpha 2)
- IGSF10 (immunoglobulin superfamily member 10)

Further genes annotated to more specific terms (11):
- ZNF609 (zinc finger protein 609)
- MDK (midkine)
- DAB2IP (DAB2 interacting protein)
- RAPGEF2 (Rap guanine nucleotide exchange factor 2)
- NEXMIF
- NIPBL (NIPBL cohesin loading factor)
- SEMA6A (semaphorin 6A)
- KIF20B (kinesin family member 20B)
- ARHGEF2 (Rho/Rac guanine nucleotide exchange factor 2)
- SHTN1 (shootin 1)
- PLAA (phospholipase A2 activating protein)

GO term: regulation of neuron migration
Any process that modulates the frequency, rate or extent of neuron migration.
Identifier: GO:2001222
Synonyms: regulation of neuron chemotaxis; regulation of neuronal migration
Parent terms: is a regulation of cell migration
Regulates: regulates neuron migration
Child terms with annotated genes: negative regulation of neuron migration (1); positive regulation of neuron migration (11)
